PMC2896697-425939.f1.xls-UP-hsa-mir-1290
Homo sapiens, Enrichr library Rummagene signatures

Study: PMC2896697
Set type: gene sets mined from supplementary tables of open-access papers
Resource: https://rummagene.com/

Labelled up (196):
APBB3, ANK1, ANKRD13C, SLC4A7, ARRDC3, RPS6KB1, KCNAB1, MTMR3, CBFA2T3, TEDDM1, FRMD6, CDC27, UBE2G1, RBM17, CREB5, LRRTM2, TEAD3, CLIC6, UBXN10, DCDC2, DTD2, SH3TC2, INTS6, SEC62, NKX2-2,
AFF4, SEPHS1, PHLDA1, LPP, KLF9, KLHL28, DCX, GALNT13, FAM131B, GOLGA1, FAM13A, LRCH1, ANKRD50, WBP1L, SREK1, NIPSNAP2, HNRNPU, OLFML3, TMEM182, KPNA1, NPR3, MUC21, CCDC178, HS3ST1, EN2,
CTBP1, SRCIN1, TMEM255A, STEAP4, GTF2I, ELAVL3, NCOA2, LTA, FXR2, KCNMA1, ZFP36L2, LRFN1, DBN1, ST8SIA4, ZDHHC21, ASB8, COL12A1, STK3, ONECUT2, TMEM161B, CYB5B, USP49, TMEM132D, FGF12, HELZ,
ANTXR1, DPY19L2, MCU, ARHGEF26, IMPACT, ANKH, AMER1, CNTD1, TFAP2B, BCL7A, BECN1, TMEM242, TGFBR1, FAM168B, VPS54, FAM53C, HOXC13, TNRC6B, BAIAP2, TENT4A, DPY19L2P1, NLRC3, DYRK1A, CPEB2, ARL4C,
LPIN1, NEO1, CDKN2A, CDKN2B, FAXC, AP3S1, AGO1, SORCS1, INSIG2, TAB3, SRGAP1, ANKRD22, DPY19L2P2, SDHC, VIRMA, TAFA5, MRO, DTL, ERBB4, CHUK, KHDRBS1, SGCD, RTL4, ZFHX3, CALM2,
PANK1, LPIN2, ANKRD52, ACSL4, TPRG1, RTKN2, GK5, ATG14, MOB3B, PPP1CB, RNF144A, COLEC12, ATF7IP, MAF, NFIX, CREB3L2, OXNAD1, SHB, RNF207, NTRK2, WBP2, FMO2, MTMR4, TNIP1, IRAK2,
SP2, KIF13B, NLGN3, BICD2, C1QTNF2, CEP63, SIK2, MIER3, ANKFY1, SPTSSA, HACD2, SNX30, PI15, TRMT9B, ADAMTS4, TLL1, CREBBP, NEK11, TMCC1, STXBP5L, PGM2L1, GARRE1, CAMK2A, THTPA, ETV1,
ANAPC16, ADGRL2, BRWD1, CTNND1, SLC12A6, GLIPR1, KLHDC8A, STAG2, SRGAP2, MBNL2, EVA1A, LIX1, RNASE11, BPTF, PDZD2, KIF19, FBXO45, EIF4B, SLU7, BEND4, EHHADH
